# chd1

Organism: Homo sapiens
Source: Harmonizome dataset GeneRIF Biological Term Annotations
Set type: biological term
Association: gene-biological term associations from literature-supported statements describing functions of genes
Measurement: association by literature curation

chromodomain helicase DNA binding protein 1. The CHD family of proteins is characterized by the presence of chromo (chromatin organization modifier) domains and SNF2-related helicase/ATPase domains. CHD genes alter gene expression possibly by modification of chromatin structure thus altering access of the transcriptional apparatus to its chromosomal DNA template. [provided by RefSeq, Jul 2008] (NCBI Entrez Gene Database, 1105)

Genes (10):
- CDH1 (cadherin 1)
- NCOR1 (nuclear receptor corepressor 1)
- CHD1 (chromodomain helicase DNA binding protein 1)
- PAF1 (PAF1 component of Paf1/RNA polymerase II complex)
- MIR26A1 (microRNA 26a-1)
- KMT2A (lysine methyltransferase 2A)
- CENPH (centromere protein H)
- CENPA (centromere protein A)
- MIR26B (microRNA 26b)
- SSRP1 (structure specific recognition protein 1)
